Organism: Homo sapiens
Source: GenCC gene-disease validity submissions

Genes (1):
- POLD3 (DNA polymerase delta 3, accessory subunit): limited (autosomal recessive, ClinGen) PMID:27524497 PMID:37030525; strong (autosomal recessive, PanelApp Australia) PMID:27524497 PMID:36395985

Disease: immunodeficiency 122
Identifier: MONDO:0971151
